dethiobiotin synthase activity
Arabidopsis thaliana, Gene Ontology annotations

Catalysis of the reaction: 7,8-diaminononanoate + ATP + CO2 = ADP + dethiobiotin + 4 H+ + phosphate.

Identifier: GO:0004141
Parent terms: is a cyclo-ligase activity
Aspect: molecular function
Evidence codes: IBA biological aspect of ancestor; IDA direct assay; IEA electronic annotation

Genes annotated directly (1):
- BIO1 (adenosylmethionine-8-amino-7-oxononanoate transaminase): enables, IDA PMID:22547782; IEA; IBA
